Organism: Rattus norvegicus
Source: miEAA, GO Annotations indirect mature

microRNAs (28):
rno-miR-206-3p, rno-miR-99a-5p, rno-miR-16-5p, rno-miR-26b-5p, rno-miR-199a-5p, rno-miR-15b-5p, rno-miR-223-3p, rno-miR-30c-1-3p, rno-miR-27a-3p, rno-miR-322-5p, rno-let-7a-5p, rno-miR-320-3p, rno-miR-203a-3p, rno-miR-1-3p, rno-miR-34a-5p, rno-miR-133a-3p, rno-miR-23a-3p, rno-let-7d-5p, rno-miR-133a-5p, rno-miR-383-5p, rno-miR-99b-5p, rno-miR-100-5p, rno-miR-141-3p, rno-miR-30a-3p, rno-miR-433-3p,
rno-miR-27b-3p, rno-miR-181c-5p, rno-miR-190a-5p

microRNA set: response to glucocorticoid (GO:0051384)
